Organism: Rattus norvegicus
Source: Gene Ontology annotations
Aspect: biological process
Evidence codes: IBA biological aspect of ancestor; IEA electronic annotation; IMP mutant phenotype; ISO sequence orthology

Genes annotated directly (7):
- Flna (filamin A): involved in, IMP PMID:22872576
- Id1 (inhibitor of DNA binding 1): involved in, IMP PMID:16628634
- Mtss1 (MTSS I-BAR domain containing 1): acts upstream of or within, ISO
- Pfn2 (profilin 2): involved in, IEA; ISO
- Plek (pleckstrin): involved in, IEA; ISO
- Synpo (synaptopodin): involved in, IBA; ISO
- Synpo2 (synaptopodin 2): involved in, IBA; ISO

Genes annotated directly: involved in, ISO (5):
Cx3cl1, Lima1, Vil1, Swap70, Limk1

Further genes annotated to more specific terms (58):
- Abl1 (ABL proto-oncogene 1, non-receptor tyrosine kinase)
- Apoa1 (apolipoprotein A1)
- Arhgef10 (Rho guanine nucleotide exchange factor 10)
- Arhgef10l (Rho guanine nucleotide exchange factor 10 like)
- Bag4 (BAG cochaperone 4)
- Braf (B-Raf proto-oncogene, serine/threonine kinase)
- Carmil1 (capping protein regulator and myosin 1 linker 1)
- Ccdc88a (coiled-coil and HOOK domain protein 88A)
- Ccn2 (cellular communication network factor 2)
- Cd47 (Cd47 molecule)
- Cdc42 (cell division cycle 42)
- ENSRNOG00000068258
- Epha1 (Eph receptor A1)
- Evl (Enah/Vasp-like)
- Fermt2 (FERM domain containing kindlin 2)
- Fhod1 (formin homology 2 domain containing 1)
- Fhod3 (formin homology 2 domain containing 3)
- Gpr65 (G-protein coupled receptor 65)
- Itgb1bp1 (integrin subunit beta 1 binding protein 1)
- Kiss1r (KISS1 receptor)
- Limch1 (LIM and calponin homology domains 1)
- LOC102551431 (profilin-2-like)
- Lpar1 (lysophosphatidic acid receptor 1)
- Mk1 (Mk1 protein)
- Mtor (mechanistic target of rapamycin kinase)
- Myoc (myocilin)
- Nf2 (NF2, moesin-ezrin-radixin like (MERLIN) tumor suppressor)
- Nox4 (NADPH oxidase 4)
- Nrp1 (neuropilin 1)
- Pak1 (p21 (RAC1) activated kinase 1)
- Pdlim4 (PDZ and LIM domain 4)
- Pfn1 (profilin 1)
- Pfn3 (profilin 3)
- Ppm1e (protein phosphatase, Mg2+/Mn2+ dependent, 1E)
- Ppm1f (protein phosphatase, Mg2+/Mn2+ dependent, 1F)
- Prkcq (protein kinase C, theta)
- Pxn (paxillin)
- Rac1 (Rac family small GTPase 1)
- Rapgef3 (Rap guanine nucleotide exchange factor 3)
- Rgcc (regulator of cell cycle)
- Rhoa (ras homolog family member A)
- Rhoc (ras homolog family member C)
- Rock2 (Rho-associated coiled-coil containing protein kinase 2)
- S100a10 (S100 calcium binding protein A10)
- Sdc4 (syndecan 4)
- Serpinf2 (serpin family F member 2)
- Sh3pxd2b (SH3 and PX domains 2B)
- Smad3 (SMAD family member 3)
- Sorbs3 (sorbin and SH3 domain containing 3)
- Synpo2l (synaptopodin 2-like)
- Tac1 (tachykinin, precursor 1)
- Tacr1 (tachykinin receptor 1)
- Tesk1 (testis associated actin remodelling kinase 1)
- Tgfb3 (transforming growth factor, beta 3)
- Tgfbr1 (transforming growth factor, beta receptor 1)
- Tpm1 (tropomyosin 1)
- Tsc1 (TSC complex subunit 1)
- Wnt4 (Wnt family member 4)

GO term: positive regulation of actin filament bundle assembly
Any process that activates or increases the frequency, rate or extent of the assembly of actin filament bundles.
Identifier: GO:0032233
Synonyms: up regulation of actin filament bundle formation; up-regulation of actin filament bundle formation; upregulation of actin filament bundle formation
Parent terms: is a regulation of actin filament bundle assembly; is a positive regulation of cellular component biogenesis; is a positive regulation of cytoskeleton organization; is a positive regulation of supramolecular fiber organization
Regulates: positively regulates actin filament bundle assembly
Child terms with annotated genes: positive regulation of stress fiber assembly (60)
